# NONMMUG005510

Organism: Mus musculus
Source: miEAA, NPInter precursor

microRNAs (2):
mmu-mir-27a, mmu-mir-27b
